Gene list: hippel
Species: Homo sapiens
Database: Harmonizome dataset GeneRIF Biological Term Annotations
Set type: biological term
Association: gene-biological term associations from literature-supported statements describing functions of genes
Measurement: association by literature curation

Genes (8):
EPOR HSP90AA1 VHL JADE1 HIF1A HSPA4 EPO HSPB1
